Set: sumo transferase activity
Species: Homo sapiens
Database: Harmonizome dataset GO Molecular Function Annotations 2015
Description: Catalysis of the transfer of SUMO from one protein to another via the reaction X-SUMO + Y --> Y-SUMO + X, where both X-SUMO and Y-SUMO are covalent linkages. (Gene Ontology, GO_0019789)
Link: http://amigo.geneontology.org/amigo/term/GO:0019789
Set type: molecular function

Genes (10):
SUMO3, MUL1, NSMCE2, PIAS1, PIAS2, PIAS3, PIAS4, TOPORS, UBE2I, SUMO1
